# congenital malabsorptive diarrhea 4

Organism: Drosophila melanogaster
Source: Alliance of Genome Resources disease annotations
Evidence codes: IEA electronic annotation

A congenital diarrhea characterized by severe intestinal malabsorption and an absence of enteroendocrine cells that has material basis in mutation in the gene encoding neurogenin-3 (NEUROG3) on chromosome 10q21.3.

Associated genes (1):
- tap (target of Poxn): implicated via orthology, IEA based on NEUROG3 (Hsa)

Identifier: DOID:0060779
Synonyms: congenital malabsorptive diarrhea 4 with diabetes mellitus and combined pituitary hormone deficiency; congenital malabsorptive diarrhea due to paucity of enteroendocrine cells; congenital malabsorptive diarrhea with diabetes mellitus and combined pituitary hormone deficiency; congenital malabsorptive diarrhoea 4; congenital malabsorptive diarrhoea due to paucity of enteroendocrine cells; DIAR4
Parent terms: is a secretory diarrhea; is a autosomal recessive disease; is a congenital diarrhea; is a Malabsorption Syndromes
